# ZKSCAN3 (zinc finger with KRAB and SCAN domains 3)

Organism: Homo sapiens
Source: ChIP-Atlas target genes
Method: ChIP-seq peaks within 1 kb of the transcription start site, averaged over public experiments; at most 1,000 genes are listed

Genes ranked by mean peak score (56):
- PPP1R14B (protein phosphatase 1 regulatory inhibitor subunit 14B)
- ZNF507 (zinc finger protein 507)
- ELL2 (elongation factor for RNA polymerase II 2)
- CAPZB (capping actin protein of muscle Z-line subunit beta)
- IFNL2 (interferon lambda 2)
- IFNL3 (interferon lambda 3)
- OPN3 (opsin 3)
- CHML (CHM like Rab escort protein)
- MTRES1 (mitochondrial transcription rescue factor 1)
- ZNF595 (zinc finger protein 595)
- ARL17B (ARF like GTPase 17B)
- ARL17A (ARF like GTPase 17A)
- FSD1 (fibronectin type III and SPRY domain containing 1)
- PPARGC1B (PPARG coactivator 1 beta)
- TMEM181 (transmembrane protein 181)
- CCDC88A (coiled-coil and HOOK domain protein 88A)
- SIRT5 (sirtuin 5)
- KLF1 (KLF transcription factor 1)
- OPLAH (5-oxoprolinase, ATP-hydrolysing)
- CEP164 (centrosomal protein 164)
- OIP5 (Opa interacting protein 5)
- NUSAP1 (nucleolar and spindle associated protein 1)
- GPR108 (G protein-coupled receptor 108)
- H3C4 (H3 clustered histone 4)
- H2BC7 (H2B clustered histone 7)
- H2AC7 (H2A clustered histone 7)
- FNBP1L (formin binding protein 1 like)
- RAB10 (RAB10, member RAS oncogene family)
- ACTR1B (actin related protein 1B)
- CASP9 (caspase 9)
- FGFBP3 (fibroblast growth factor binding protein 3)
- PRR3 (proline rich 3)
- GNL1 (G protein nucleolar 1)
- TRPC4AP (transient receptor potential cation channel subfamily C member 4 associated protein)
- DUSP10 (dual specificity phosphatase 10)
- TSACC (TSSK6 activating cochaperone)
- CCT3 (chaperonin containing TCP1 subunit 3)
- SLC25A32 (solute carrier family 25 member 32)
- DCAF13 (DDB1 and CUL4 associated factor 13)
- ZAP70 (zeta chain of T cell receptor associated protein kinase 70)
- NAGLU (N-acetyl-alpha-glucosaminidase)
- USP17L5 (ubiquitin specific peptidase 17 like family member 5)
- USP17L30 (ubiquitin specific peptidase 17 like family member 30)
- USP17L29 (ubiquitin specific peptidase 17 like family member 29)
- USP17L28 (ubiquitin specific peptidase 17 like family member 28)
- USP17L27 (ubiquitin specific peptidase 17 like family member 27)
- USP17L26 (ubiquitin specific peptidase 17 like family member 26)
- USP17L25 (ubiquitin specific peptidase 17 like family member 25)
- USP17L24 (ubiquitin specific peptidase 17 like family member 24)
- SCN9A (sodium voltage-gated channel alpha subunit 9)
- TMEM222 (transmembrane protein 222)
- ZSCAN31 (zinc finger and SCAN domain containing 31)
- TP53I13 (tumor protein p53 inducible protein 13)
- PRRT3 (proline rich transmembrane protein 3)
- TSLIG3B (tRNA splicing ligase complex subunit 3B)
- CCND2 (cyclin D2)
